Organism: Homo sapiens
Source: GenCC gene-disease validity submissions

Genes (1):
- TFAP2B (transcription factor AP-2 beta): strong (autosomal dominant, PanelApp Australia) PMID:11505339 PMID:15684060

Disease: patent ductus arteriosus 2
Identifier: MONDO:0014878
